Organism: Danio rerio
Source: FishEnrichr library GO Biological Process GeneRIF
Set type: genes linked to the term through PubMed papers that mention both

Genes (9):
arhgap18 cxcl12a dcbld2 gata4 gsk3ba hoxc9a igf2a mir126a stab2

Gene list: negative regulation of angiogenesis (GO:0016525)
